# purine nucleotide catabolic process

Organism: Homo sapiens
Source: Harmonizome dataset GO Biological Process Annotations 2015
Set type: biological process

The chemical reactions and pathways resulting in the breakdown of a purine nucleotide, a compound consisting of nucleoside (a purine base linked to a deoxyribose or ribose sugar) esterified with a phosphate group at either the 3' or 5'-hydroxyl group of the sugar. (Gene Ontology, GO_0006195)

Genes (42):
ADA, AMPD3, CAT, GDA, GPX1, HINT1, HPRT1, ITPA, MLYCD, MPG, MUTYH, NT5C, NT5C1A, NT5C2, NT5E, NUDT1, NUDT15, NUDT16, NUDT18, NUDT7, NUDT9, OGG1, PDE10A, PDE11A, PDE1A,
PDE1B, PDE2A, PDE3A, PDE3B, PDE4A, PDE4B, PDE4C, PDE4D, PDE5A, PDE7A, PDE7B, PDE8A, PDE8B, PNP, PRTFDC1, SAMHD1, XDH

Link: http://amigo.geneontology.org/amigo/term/GO:0006195
